Organism: Homo sapiens
Source: GenCC gene-disease validity submissions

Genes (1):
- WDR83OS (WD repeat domain 83 opposite strand): strong (autosomal recessive, PanelApp Australia) PMID:30250217 PMID:39471804; moderate (autosomal recessive, G2P) PMID:30250217 PMID:39471804

Disease: neurodevelopmental disorder with variable familial hypercholanemia
Identifier: MONDO:0975877
